Organism: Candida tropicalis MYA-3404
Source: Gene Ontology annotations
Aspect: cellular component
Evidence codes: IEA electronic annotation

Genes annotated directly (2):
- CTRG_04392: part of, IEA
- MDM34: part of, IEA

GO term: ERMES complex
A protein complex that links the endoplasmic reticulum with mitochondria and may have a role in promoting exchange of calcium and phospholipids between the two organelles.
Identifier: GO:0032865
Synonyms: ER-mitochondria encounter structure; Mdm10/Mdm12/Mmm1 complex; mitochore; MMM1 complex
Parent terms: is a outer mitochondrial membrane protein complex; is a endoplasmic reticulum protein-containing complex; part of mitochondria-associated endoplasmic reticulum membrane contact site
